Gene set: SNU449
Species: Homo sapiens
Database: Harmonizome dataset CCLE Cell Line Gene Expression Profiles
Set type: cell line
Association: gene-cell line associations by differential expression of gene across cell lines
Measurement: gene expression by microarray

High expression (251):
IAPP, MAPK7, KCNJ8, PADI2, B9D1, FZD2, BMP5, BEAN1, SULT1C4, AQP1, IL3, ADRA1B, LOC574538, BCAR1, BMP15, PRR23E, ABCB1, MSL3, IDNK, TM2D2, SPNS2, EPN2, EFHB, ABCA8, PARD3,
CACNG4, PPY2P, RGS9, CHIA, ZSCAN20, KIRREL1, GPR31, TM4SF18, IDH1-AS1, IFNA16, MRS2, SAA3P, WNT1, TMCO5A, FRMD4A, SLC22A8, PFKFB3, FN3KRP, PCDHB7, SPACA7, LRTM1, AHNAK2, PURG, PTH1R, PRPS2,
CHST9, HABP4, BCO1, WNT7B, ORC4, PCDHGA10, MGARP, NUAK2, HTR6, LEPROT, TUSC7, CCDC198, TBX18, ATXN3L, GIP, FANCC, PKHD1, LOC100506371, TGFB2, FAM171A1, CLVS1, VAV3, IRS1, ADAMTS8, FGFR1,
OR2C1, SYT15, TRIM42, CBLL2, TNS3, LOC284294, MDGA1, MMP24, USP29, ASZ1, VCL, CEP250, PCDHB12, ART1, LOC100286922, NMT2, UBTD1, MIR1915HG, RABIF, HTR3C, RIPK2, DENND2A, FMNL2, LOC340357, MID1,
LHX1, GRIN2B, LOC100128653, LINC00615, FER1L5, DIO3OS, WNT2, TMEM64, GPR161, HOGA1, PDGFRL, PCDHGB5, TSPAN14, MC5R, CACNA2D3, DDAH2, MORC4, AQP4-AS1, ABCA6, HS3ST6, OSGIN2, LOC100507487, KLHL4, RGS7, FLJ37035,
TRIM36, SCARA3, BMP3, CHIC1, TLCD4, ABCC9, OXTR, MRAP, LOC51145, PVR, IVNS1ABP, PLA2G2D, COL18A1, FAAP100, RRAGB, FXYD6, ZNF32, KNCN, PAQR9, P2RY4, UBE2DNL, LOC100505555, ECHDC3, DIO3, HEXIM1,
TMEM72-AS1, ZNF619, GPR156, SLC17A1, CLTRN, CLRN1-AS1, MROH9, LOC100505942, LRRC75B, SMO, PRSS37, PXDNL, RAB40B, NT5DC3, LOC100506929, RLN3, PPP2CB, GJB4, RNF182, MACF1, RLN2, PDGFB, HNF1B, TMEM37, SLCO1A2,
PFKFB1, BRS3, RGS5, CHST7, PRR35, CLSTN2, WRN, MAOB, ATRNL1, CNN1, EPPIN, ADAMTS15, SYT13, NUMBL, SKIDA1, OR5I1, CPO, SHC3, PON2, LYPLAL1, FMO3, CLTC, CITED4, RTP1, PON3,
RGN, BFSP1, ZC4H2, MTCH1, GALNT14, FGB, LINC02961, CLDN17, LOC285889, GNG5, OR1Q1, SNF8, STX1B, LOC100506325, GPRC5B, LHX3, GNPAT, ZFYVE21, GRB14, TNFAIP6, ARHGEF28, CLDN14, CARD10, SYNE1, GCM1,
PRSS36, PCDHB5, BAAT, ELFN2, LINC00427, SLC25A2, AQP4, PTRH2, TLE4, SVIL, C8orf48, APOBEC3F, SFRP4, STKLD1, ARHGEF40, LOC284578, KRT222, COL21A1, ATXN1L, HRCT1, ZNF560, VWA3A, RCAN3, PTH2R, EPB41L4A,
AKAP5

Low expression (139):
COG6 SRBD1 CCDC27 IGLL3P GPAM STRN SPCS3 UFM1 HNRNPA3P1 TMA16 TPT1 COG3 LNX2 ZRANB2 NLRP5 SSBP3 HK2 CDKN2AIP PPP4R3B ENOX2 SLC43A2 PAN3 SCN5A MZT1 DCTN4
FAR1 VDR TEX101 TUBE1 CIMAP1B PPID CHMP4A SUCLA2 STIM2 INTS6 MUC16 NPHP4 CCDC102B LRFN4 DENND4A LINC00314 AKAP11 NUDT21 PGGT1B H2BC10 NAF1 H2BC14 CEP20 FGF14-IT1 XPOT
NOD2 DLG4 GALNT7 GOLPH3 LINC00029 MSL2 SLC33A1 NUP58 CSNK1A1 OAZ1 PPFIA1 PCNP INSC FBXO8 MRPS31 SLC13A4 GLT8D2 HTATSF1 CARS1 LMBRD2 LINC00189 PIBF1 CYB5R5 ZMYM2 MRPL28
TLE3 NKAPP1 TRIM41 TRAPPC13 C5orf22 SLC25A36 SH3BP2 MTHFD2 ANKRD18A EIF2AK3 DIS3 KEAP1 MIR29C CAPN7 SLCO5A1 RSL24D1 WFDC11 TYRO3P SGCB DDIT4 LOC100507560 SNORA68 NDUFAF1 LTB4R2 HERPUD1
SFXN1 MICU2 PHGR1 SHMT2 BTG1 BORA LIN7C ATP1B4 MTRR CLINT1 MPHOSPH8 HMGB1 MED4 LOC100506388 RSL1D1 ACYP2 PPP2CA POMP PLCXD1 KLHL9 AKIRIN1 ZCCHC9 MYNN SRPRA TMEM204
LOC728730 SACK1E C11orf58 CHD2 SEMA3D MAP3K7 SPANXA2-OT1 FAM199X DDX54 EOLA2 POLR1D ATP11B XAB2 XPO4
